Organism: Xenopus laevis
Source: Alliance of Genome Resources disease annotations
Evidence codes: IEA electronic annotation

Associated genes (2):
- ift122.L (intraflagellar transport 122 L homeolog): implicated via orthology, IEA based on IFT122 (Hsa)
- ift122p.S: implicated via orthology, IEA based on IFT122 (Hsa)

Disease: cranioectodermal dysplasia 1
A cranioectodermal dysplasia that has material basis in homozygous or compound heterozygous mutation in the IFT122 gene on chromosome 3q21.
Identifier: DOID:0080803
Synonyms: CED1; Levin syndrome I
Parent terms: is a cranioectodermal dysplasia
